# coloboma

Organism: Homo sapiens
Source: Harmonizome dataset GeneRIF Biological Term Annotations
Set type: biological term
Association: gene-biological term associations from literature-supported statements describing functions of genes
Measurement: association by literature curation

An eye disease characterized by missing pieces of tissue in structures that form the eye, such as the iris, retina, choroid or optic disc. (Human Disease Ontology, DOID_12270)

Genes (14):
- TMX3 (thioredoxin related transmembrane protein 3)
- ABCB6 (ATP binding cassette subfamily B member 6 (LAN blood group))
- RAX (retina and anterior neural fold homeobox)
- PAX2 (paired box 2)
- LCA5 (lebercilin LCA5)
- CRYAA (crystallin alpha A)
- PUF60 (poly(U) binding splicing factor 60)
- SALL2 (spalt like transcription factor 2)
- SOX2 (SRY-box transcription factor 2)
- OTX2 (orthodenticle homeobox 2)
- SCRIB (scribble planar cell polarity protein)
- PAX6 (paired box 6)
- C12orf57 (chromosome 12 open reading frame 57)
- CHD7 (chromodomain helicase DNA binding protein 7)
